GO term: negative regulation of miRNA processing
Species: Homo sapiens
Database: Gene Ontology annotations
Description: Any process that stops, prevents or reduces the frequency, rate or extent of microRNA processing.
Identifier: GO:1903799
Synonyms: down regulation of gene silencing by miRNA, production of miRNAs; down regulation of microRNA-mediated gene silencing, production of microRNAs; down regulation of miRNA processing; down regulation of miRNA-mediated gene silencing, production of miRNAs; down regulation of production of microRNAs involved in gene silencing by microRNA; down regulation of production of miRNAs involved in gene silencing by miRNA
Parent terms: is a negative regulation of gene expression; is a negative regulation of miRNA-mediated gene silencing; is a regulation of miRNA processing
Regulates: negatively regulates miRNA processing
Child terms with annotated genes: negative regulation of pre-miRNA processing (4); negative regulation of primary miRNA processing (3)
Aspect: biological process
Evidence codes: IDA direct assay; IEA electronic annotation

Genes annotated directly (2):
- HNF1A (HNF1 homeobox A): involved in, IEA
- ZC3H10 (zinc finger CCCH-type containing 10): involved in, IDA PMID:28431233

Further genes annotated to more specific terms (6):
LIN28B, BCDIN3D, HOXB-AS3, LIN28A, STAT3, IL6
